Subwakefullness Syndrome
Homo sapiens, DisGeNET, curated associations

UMLS: C0751511
Class: Disease or Syndrome

Associated genes (7):
- CHRNA4 (cholinergic receptor nicotinic alpha 4 subunit): score 0.30; CTD; 1 papers
- CHRNB2 (cholinergic receptor nicotinic beta 2 subunit): score 0.30; CTD; 1 papers
- HTR7 (5-hydroxytryptamine receptor 7): score 0.30; CTD; 1 papers
- IL1B (interleukin 1 beta): score 0.30; CTD; 1 papers
- POMC (proopiomelanocortin): score 0.30; CTD; 1 papers
- SLC6A3 (solute carrier family 6 member 3): score 0.30; CTD; 1 papers
- BHLHE41 (basic helix-loop-helix family member e41): score 0.30; CTD; 0 papers
